microRNA set: CRISP2
Species: Homo sapiens
Database: miEAA, miRTarBase mature

microRNAs (2):
- hsa-miR-27a-3p
- hsa-miR-27b-3p
